KYSE70 OESOPHAGUS
Homo sapiens, Enrichr library Cancer Cell Line Encyclopedia

Set type: genes highly expressed in a cancer cell line relative to other lines
Resource: https://portals.broadinstitute.org/ccle/home

Genes (156):
COLEC11, GCM1, TSPAN12, CPA6, SLC47A1, WSCD2, CSPG5, ENTPD7, RHBDL1, HSPB3, NMRAL2P, SLC6A9, DNAJB11, MEGF9, WFDC13, ACAP2, NBR2, USP13, TDP2, EGFL6, ICAM4, RNF32, CALN1, CATSPERE, INSYN1,
MAPK11, CHODL, DSG3, IL20RB, SLC39A14, LOC100288152, MRPL47, NTS, ALDH1L1, ABCA13, CYP4X1, SERPINB13, SDK2, LOC728978, FLJ39582, TREML3P, LOC100507564, RNF187, SLC38A7, SP8, PDPN, DDIT3, KRT5, KRTAP4-2, GCLC,
GABRA2, PANX2, RAB18, ZNF639, ARTN, GLIS3-AS1, CFAP107, PIK3CA, GSTM3, KRT6A, HSPA5, DIRAS2, NXPE3, DAPL1, SNAI3-AS1, PPP2R2C, PCYT1B, SOST, YME1L1, NEFL, LOC284023, RASSF9, ICAM5, MOV10L1, GBP6,
MYL5, SLC25A28, DVL3, PTPRZ1, XK, LOC387647, DLGAP1-AS2, CCL18, CFAP251, SEPTIN12, WFDC5, LOC730184, ALDH3A2, LOC100506348, CCT6B, LOC100505601, ALDH3A1, RMDN2, LOC100507283, HCK, NDUFB5, WAC, KIAA0319, CROCC, CALCRL,
PARS2, CYP4F2, SLC35F3, ABTB3, TEX36, KCTD4, PLA2G3, INVS, MFN1, CBX3P2, C4orf17, ERP44, DTWD2, NR0B1, CYP4F11, ADAM23, LOC100133190, CLDN17, GPC3, SOSTDC1, ENOSF1, ESRG, LOC100507338, NTRK2, DNAJC19,
LRP1B, SNHG28, AP3B2, FAT2, ADH7, LOC100292680, KCNG1, DSC3, LOC100507291, COL17A1, TUSC7, DMRT2, KLHL24, CYP26A1, CYP4A11, RNF217-AS1, ADRA1A, LOC100507495, AP5Z1, MEOX1, SPARCL1, PAX7, SLC25A34, LINC00626, RAP1GAP,
NOS1, NECAB2, HORMAD1, GTF2H1, THNSL1, SENP8
